# ventricular cardiac muscle cell development

Organism: Canis lupus familiaris
Source: Gene Ontology annotations
Aspect: biological process
Evidence codes: IEA electronic annotation

The process whose specific outcome is the progression of a ventricular cardiac muscle cell over time, from its formation to the mature state. Cardiac muscle cells are striated muscle cells that are responsible for heart contraction. The ventricle is the part of the heart that pumps blood out of the organ.

Genes annotated directly: involved in, IEA (4):
BMP10, HEY2, NKX2-6, FHL2

Further genes annotated to more specific terms (1):
PROX1

Identifier: GO:0055015
Synonyms: ventricular cardiomyocyte development; ventricular heart muscle cell development
Parent terms: is a cardiac muscle cell development; part of ventricular cardiac muscle cell differentiation
Child terms with annotated genes: ventricular cardiac myofibril assembly (1)
